AGA codon-amino acid adaptor activity
Candida parapsilosis CDC317, Gene Ontology annotations

A triplet codon-amino acid adaptor activity that recognizes an AGA codon.

Identifier: GO:0033447
Parent terms: is a triplet codon-amino acid adaptor activity
Aspect: molecular function
Evidence codes: ISM sequence model

Genes annotated directly (4):
- tR(UCU)4mt: enables, ISM PMID:9023104
- tR(UCU)2: enables, ISM PMID:9023104
- tR(UCU)1: enables, ISM PMID:9023104
- tR(UCU)3: enables, ISM PMID:9023104
